# hypomyelinating leukodystrophy 12

Organism: Mus musculus
Source: Alliance of Genome Resources disease annotations
Evidence codes: IEA electronic annotation

A hypomyelinating leukodystrophy characterized by autosomal recessive inheritance of severely delayed or even lack of psychomotor development that becomes apparent in the first months of life, acquired microcephaly and delayed myelination that has material basis in homozygous mutation in the VPS11 gene on chromosome 11q23.

Associated genes (1):
- Vps11 (VPS11, CORVET/HOPS core subunit): implicated via orthology, IEA based on PEP5 (Sce), VPS11 (Hsa), vps11 (Dre)

Identifier: DOID:0060796
Synonyms: HLD12; neuroaxonal dystrophy, VPS11-related
Parent terms: is a autosomal recessive disease; is a hypomyelinating leukodystrophy
